Relations of Homo sapiens MAN1B1 in curated interaction databases, through Pathway Commons

MAN1B1 interacts with ADAM7 (BioGRID) [PMID 33961781]; ANPEP (BioGRID) [PMID 34709727]; AQP3 (BioGRID) [PMID 33961781]; BRICD5 (BioGRID) [PMID 33961781]; CCNDBP1 (IntAct/BioGRID) [PMID 26186194, 28514442, 33961781]; CCNF (BioGRID) [PMID 36114006]; CD79B (IntAct/BioGRID) [PMID 28514442, 33961781]; CFTR (IntAct) [PMID 26618866]; CIAO2A (BioGRID) [PMID 33961781]; COMMD5 (BioGRID) [PMID 33961781]; CUL5 (IntAct/BioGRID) [PMID 21145461]; DNM2 (IntAct/BioGRID) [PMID 21900206]; EDEM1 (BioGRID) [PMID 32423001]; EFTUD2 (BioGRID) [PMID 28515276]; ESR1 (IntAct/BioGRID) [PMID 31527615]; ESR2 (BioGRID) [PMID 29509190]; FGF14 (BioGRID) [PMID 33961781]; GAA (BioGRID) [PMID 33961781]; GNAI3 (BioGRID) [PMID 33961781]; GOLPH3 (BioGRID) [PMID 34473204]; GOLPH3L (BioGRID) [PMID 34473204]; GP9 (BioGRID) [PMID 33961781]; GPR182 (BioGRID) [PMID 33961781]; GPR45 (BioGRID) [PMID 33961781]; HLA-DQB1 (BioGRID) [PMID 33961781].
MAN1B1 interacts with HNRNPL (BioGRID) [PMID 28611215]; ICOSLG (BioGRID) [PMID 33961781]; IL12RB1 (BioGRID) [PMID 33961781]; IL13 (BioGRID) [PMID 33961781]; KCNE3 (BioGRID) [PMID 33961781]; KCNJ2 (BioGRID) [PMID 29549164]; LMBR1L (BioGRID) [PMID 31073040]; MGARP (BioGRID) [PMID 33961781]; NAAA (BioGRID) [PMID 33961781]; PCDHB3 (BioGRID) [PMID 33961781]; PCDHB7 (BioGRID) [PMID 33961781]; PIGH (BioGRID) [PMID 33961781]; PLD3 (BioGRID) [PMID 35007762]; POMK (IntAct/BioGRID) [PMID 32707033]; PRNP (BioGRID) [PMID 36543142]; PTPRO (BioGRID) [PMID 27432908, 28675297]; RANBP6 (IntAct/BioGRID) [PMID 28514442, 33961781]; RIGI (BioGRID) [PMID 32513696]; SPCS3 (BioGRID) [PMID 33961781]; TEX264 (BioGRID) [PMID 33961781]; TGOLN2 (BioGRID) [PMID 35696571]; TMEM9B (BioGRID) [PMID 33961781]; TMPRSS4 (BioGRID) [PMID 34709727]; TNFSF8 (BioGRID) [PMID 33961781]; TPTE (IntAct/BioGRID) [PMID 28330616].
MAN1B1 interacts with TRIM67 (BioGRID) [PMID 36215168]; VSIG4 (BioGRID) [PMID 33961781]; YTHDC1 (BioGRID) [PMID 34048709]; ZRANB1 (BioGRID) [PMID 35944360].